Organism: Homo sapiens
Source: Gene Ontology annotations
Aspect: biological process
Evidence codes: IMP mutant phenotype

Genes annotated directly (2):
- CYP4A11 (cytochrome P450 family 4 subfamily A member 11): involved in, IMP PMID:18391101
- CYP4F2 (cytochrome P450 family 4 subfamily F member 2): involved in, IMP PMID:17341693

Further genes annotated to more specific terms (11):
AVPR1B, EDN1, IL1B, MIF, NTSR1, OXT, P2RX4, PLA2G10, PLA2R1, TNFRSF11A, TNFSF11

GO term: positive regulation of icosanoid secretion
Any process that activates or increases the frequency, rate or extent of the controlled release of an icosanoid from a cell.
Identifier: GO:0032305
Synonyms: positive regulation of eicosanoid secretion; up regulation of icosanoid secretion; up-regulation of icosanoid secretion; upregulation of icosanoid secretion
Parent terms: is a regulation of icosanoid secretion; is a positive regulation of secretion; is a positive regulation of fatty acid transport
Regulates: positively regulates icosanoid secretion
Child terms with annotated genes: positive regulation of prostaglandin secretion (8); positive regulation of arachidonate secretion (5)
